# ebp

Organism: Homo sapiens
Source: Harmonizome dataset GeneRIF Biological Term Annotations
Set type: biological term
Association: gene-biological term associations from literature-supported statements describing functions of genes
Measurement: association by literature curation

emopamil binding protein (sterol isomerase). The protein encoded by this gene is an integral membrane protein of the endoplasmic reticulum. It is a high affinity binding protein for the antiischemic phenylalkylamine Ca2+ antagonist [3H]emopamil and the photoaffinity label [3H]azidopamil. It is similar to sigma receptors and may be a member of a superfamily of high affinity drug-binding proteins in the endoplasmic reticulum of different tissues. This protein shares structural features with bacterial and eukaryontic drug transporting proteins. It has four putative transmembrane segments and contains two conserved glutamate residues which may be involved in the transport of cationic amphiphilics. Another prominent feature of this protein is its high content of aromatic amino acid residues (>23%) in its transmembrane segments. These aromatic amino acid residues have been suggested to be involved in the drug transport by the P-glycoprotein. Mutations in this gene cause Chondrodysplasia punctata 2 (CDPX2; also known as Conradi-Hunermann syndrome). [provided by RefSeq, Jul 2008] (NCBI Entrez Gene Database, 10682)

Genes (6):
- CEBPD (CCAAT enhancer binding protein delta)
- EBP (EBP cholestenol delta-isomerase)
- KMT2A (lysine methyltransferase 2A)
- SH3D19 (SH3 domain containing 19)
- SH3GL1 (SH3 domain containing GRB2 like 1, endophilin A2)
- VKORC1 (vitamin K epoxide reductase complex subunit 1)
